microRNA set: reactive gliosis (GO:0150103)
Species: Rattus norvegicus
Database: miEAA, GO Annotations indirect mature

microRNAs (2):
rno-miR-124-3p, rno-miR-29b-3p
